SMAD5 (SMAD family member 5)
Homo sapiens, ChEA3 tissue library, brain

Content: genes co-expressed with the factor in samples of this tissue

Co-expressed genes (300):
CENPE, ZNF711, NUSAP1, CIP2A, SMC4, TMPO, RP11-325K19.2, RECQL, KIF23, LSM5, PAPOLA, PRKDC, KIF20B, KPNA4, PPP1CB, SERPINE4P, EIF3E, RND3, MAD2L1, CLSPN, ZNF124, MARCKS, CTNNAL1, GHSR, SINHCAF,
TXNL1P1, TMEM209, RAD51AP1, MBOAT2, GPR55, G3BP1, MBIP, C18orf54, RPL7P4, RP11-144O23.22, TECRL, SRP9, NONO, GNRH1, MSH6, MYBL1, ZDHHC20P1, CBX5, NDUFB8P1, TP53INP1, SRSF3, SMARCC1, PAICS, CSNK1A1, FAT1,
ATAD2, HMGB1, WEE1, FABP5P15, PGM3, GDI2, XRCC5, FZD3, ARF6, NEDD1, BZW1, TMEM123, BARD1, GPC6, CDK1, RO60, GAPDHP62, TVP23CP1, CALU, ARF4, SET, CHD1, MKI67, MOB1A, HNRNPC,
ECT2, LBR, RBMX, TNPO1, CPNE3, HS6ST2, DNAJC19P8, CCNG1, ZNF714, VCAN, HMGCS1, SPINK4, ABCE1, FNDC3B, ZBED5, TEAD1, TRIM24, ZBTB10, RTKN2, SMCHD1, RAD21, SP1, IDH1, ZNF644, DHX15,
MMS22L, VMA21, MSH2, GNB4, NRAS, HYCC1, AC003989.3, CD46, L3HYPDH, TMEM167A, ITGB3BP, CKS2, ARL5B, PLEKHA8, RP11-82K18.2, RPS3A, TCF12, SUPT16H, HBP1, SMC2, PHIP, VRK1, SP3, PRPF40A, AK6,
TMX1, HNRNPA2B1, NUF2, CTD-2045M21.1, NUP43, SLC71A1, TSC22D2, AC011043.1, SLC16A1, TMEM33, BUB1B, H2AZ1, TOP2A, FANCI, KIF11, ASCC3, RRM1, TSPAN6, TBC1D31, BIRC5, EFCAB7, SASS6, LTBP1, G2E3, TMEM41B,
SEPTIN11, SYNE2, HMGB2, ZNF146, CEP57, WAPL, ZWILCH, ARHGAP11A, XPO1, LCORL, PKN2, CDK6, HDAC2, ASPM, SLC22A16, SUCO, SRSF6, PNRC2, REST, RARS1, MDFIC, SIKE1, BRCA2, EIF4E, DIAPH3,
WNK3, KIF14, PHF6, P4HA1, PPP6R3, ZNF207, NCAPG, GPCPD1, SDCBP, CCNB1, CENPK, ZNF765, EIF4B, ZBTB39, TAF2, SH3BGRL, GNAI3, PAFAH1B2, RDX, NUP107, DDX52, POLR2B, CSE1L, ZNF217, CDC27,
DCUN1D4, PCLAF, VEZF1, HDX, NOTCH2, SYNJ2BP-COX16, IGDCC4, ETNK1, SRSF10, RP11-123K3.4, BUB1, SMC3, PRDX3, PBRM1, CKAP2, NPM1, ZNF451, HIF1A, BNIP2, PSMA2, RBM12, THUMPD1, SESN3, ZNF518B, MIER1,
LDHAL6CP, DCAF13, MED23, SUGT1, RP11-511I11.2, NDC80, ZNF462, CEMIP2, TGIF1, YAP1, SNRPE, CMTR2, HELLS, IGF2BP3, ERO1A, TASOR, PDGFC, ADH5, WDR36, ORC3, TOP2B, SCYL2, ITGB8, HMGA2, RP11-822E23.6,
BTAF1, GLI3, TCERG1, NASP, TTK, HNRNPA0, TULP2, RP11-453N18.1, STT3A, LYPLA1, DEK, ILF2, ZC3H11A, AASS, ANP32E, NUP155, ESCO2, MELK, ZNF85, RNF2, HAUS6, TGFBR1, OCLN, CYSLTR2, SHROOM3,
GOLT1B, SRBD1, NKPD1, CCT4, PTP4A1P3, HELZ, CSRP2, CCNB2, HMGN2, NBPF14, SEC11A, ZNF160, ZMYM4, ZNF300, ZNF845, FBXL3, DENND4C, SPRY1, MAP3K1, TCEA1, REEP3, TMTC3, MTREX, RRM2, MAGT1
